Organism: Drosophila melanogaster
Source: Alliance of Genome Resources curated wild-type expression

Genes expressed here (3):
- DIP-eta (Dpr-interacting protein eta): (adult stage, in situ reporter) PMID:30467080
- ey (eyeless): (adult stage, in situ reporter) PMID:18403201
- VGlut (Vesicular glutamate transporter): (adult stage, immunohistochemistry) PMID:30267688; (adult stage, in situ reporter) PMID:31939737

Structure: medulla intrinsic neuron Mi9
Medulla intrinsic narrow field neuron with a bushy mix of bleb-type and fine terminal arborization in layers M2, M3 and M4 and in the lower medulla layers M9-M10 (Fischbach and Dittrich, 1989; Kind et al., 2021). It establishes pre- and post-synaptic connections in both the inner and outer medulla layers (Fischbach and Dittrich, 1989; Morante and Desplan, 2008). It receives input from lamina monopolar neuron L3 (Takemura et al., 2013). It is glutamatergic (Takemura et al., 2017). There is usually one of these cells per optic column (Nern et al., 2025).
Identifier: FBbt:00003784
Synonyms: medullary intrinsic neuron Mi9; Mi9
Parent terms: is a medulla intrinsic columnar neuron; is a Notch OFF hemilineage secondary neuron; is a adult glutamatergic neuron; is a optic lobe narrow field columnar neuron
